Miura syndrome
Homo sapiens, Enrichr library Rare Diseases AutoRIF ARCHS4 Predictions

Set type: genes associated with a disease
Resource: https://amp.pharm.mssm.edu/geneshot/

Genes (200):
ABCD1, ACADVL, ACSL1, ACSL5, AGPAT3, ANAPC2, ANPEP, ANXA11, AP5B1, APH1A, APOL6, ARAP1, ARHGAP27, ARHGAP4, ARHGEF1, ARHGEF11, ARHGEF18, ARHGEF2, ATXN7L3, BCL3, C1QC, CASP5, CD4, CEBPB, CES2,
CHMP4B, CIC, CLASRP, CLCN7, CMTR1, CSK, CTDSP1, CTDSP2, CTSH, CTSZ, CYTH1, DENND4B, DGKQ, DHX58, DNM2, EFHD2, EHBP1L1, EHD1, ELF4, ELL, EML3, ENGASE, ERAP1, ESRRA, FAM53B,
FBRS, FCGRT, FMNL1, FOSL2, FURIN, GAA, GAK, GBP2, GMIP, GNAI2, GRAMD1A, GRAMD4, GRINA, GRK2, GRN, H6PD, HCK, HELZ2, HLA-A, HLA-B, IFNGR2, IGF2R, IL10RA, IL13RA1, IL4R,
INF2, ISY1-RAB43, KCNQ1, KDM2A, KHNYN, KIAA2013, KLF13, LAMP1, LAPTM5, LASP1, LENG8, LGALS9, LILRB2, LRCH4, LRP10, MAN2B1, MAN2C1, MAP3K11, MAPKAPK2, MGAT1, MGAT4B, MINK1, MLLT6, MOB3C, MOGS,
MVP, MYO15B, MYO9B, NADK, NBEAL2, NFKB2, NINJ1, NLRC5, NR1I2, NUCB1, OGFR, OSCAR, PACSIN2, PARP10, PARP12, PBX2, PFKFB3, PHRF1, PICALM, PIK3R5, PILRA, PLEKHM2, PLEKHO2, PNPLA6, PPARD,
PPP1R12C, PPP1R18, PPP1R9B, PPP6R1, PPP6R2, PRKCD, PSAP, RAB35, RAB5C, RAPGEF1, RELB, REXO1, RIPK1, RNF19B, RPS6KA1, RXRA, SBF1, SBNO2, SDF4, SECTM1, SELENOP, SEPTIN9, SH3BP1, SIGLEC1, SIRPA,
SLC12A7, SLC15A3, SLC36A1, SLC38A10, SPI1, SQOR, SRC, STAT3, STAT6, STK40, STXBP2, SUN2, TAOK2, TAP1, TBC1D2B, TCIRG1, TEP1, TFE3, TGFB1, TGOLN2, TICAM1, TLN1, TMBIM1, TMEM127, TMEM259,
TNFAIP2, TNFRSF14, TNFRSF1A, TNFRSF1B, TNIP1, TOM1, TPCN1, TPP1, TRAPPC10, TRAPPC14, TRIM25, TYK2, TYMP, UNC93B1, UPF1, USF2, VASP, WDR81, WDTC1, ZC3H12A, ZDHHC5, ZMIZ2, ZNF710, ZNF865, ZSWIM8
